Organism: Mus musculus
Source: Mouse Genome Informatics, Mammalian Phenotype annotations of single-gene genotypes

Genes whose perturbation gives this phenotype (3):
- Ccl2 (C-C motif chemokine ligand 2): Ccl2<tm1Rol>/Ccl2<tm1Rol> PMID:12151080
- Nphp3 (nephronophthisis 3 (adolescent)): Nphp3<pcy>/Nphp3<pcy> PMID:1883968
- Enam (enamelin): Enam<tm1.1Jcch>/Enam<+> PMID:18252720

Phenotype: premature tooth eruption
early onset of the growth of the teeth out of the gums
Identifier: MP:0000122
Parent terms: is a abnormal tooth eruption
